# Pik3c2b

Organism: Mus musculus
Source: miEAA, miRTarBase mature

microRNAs (4):
mmu-miR-3089-5p mmu-miR-1195 mmu-miR-301b-3p mmu-miR-376c-3p
